Organism: Danio rerio
Source: FishEnrichr library GO Biological Process GeneRIF Predicted zscore
Set type: genes predicted for the term from their co-expression with genes already linked to it

Genes (77):
- adgrg6 (adhesion G protein-coupled receptor G6)
- angptl1a (angiopoietin like 1a)
- aplnra (apelin receptor a)
- aqp8a.1 (aquaporin 8a, tandem duplicate 1)
- asah2 (N-acylsphingosine amidohydrolase 2)
- atoh8 (atonal bHLH transcription factor 8)
- boc (BOC cell adhesion associated, oncogene regulated)
- cav1 (caveolin 1)
- cavin1b (caveolae associated protein 1b)
- cldnk (claudin k)
- cnbpb (CCHC-type zinc finger, nucleic acid binding protein b)
- crabp2a (cellular retinoic acid binding protein 2, a)
- creb3l2 (cAMP responsive element binding protein 3 like 2)
- crispld2 (cysteine rich secretory protein LCCL domain containing 2)
- cxcl18b (chemokine (C-X-C motif) ligand 18b)
- cyp26b1 (cytochrome P450 family 26 subfamily B member 1)
- cyp3a65 (cytochrome P450, family 3, subfamily A, polypeptide 65)
- ddit3 (DNA damage inducible transcript 3)
- dla (deltaA)
- dusp6 (dual specificity phosphatase 6)
- egr1 (early growth response 1)
- elocb (elongin C paralog b)
- eng (endoglin)
- fabp2 (fatty acid binding protein 2, intestinal)
- fgfr2 (fibroblast growth factor receptor 2)
- fosab (Fos proto-oncogene, AP-1 transcription factor subunit b)
- fosl2 (FOS like 2, AP-1 transcription factor subunit)
- foxc1b (forkhead box C1b)
- gadd45ba (growth arrest and DNA damage inducible beta a)
- gna12a (G protein subunit alpha 12a)
- hapln1a (hyaluronan and proteoglycan link protein 1a)
- hes1 (hes family bHLH transcription factor 1)
- hspg2 (heparan sulfate proteoglycan 2)
- igf2b (insulin like growth factor 2b)
- il6st (interleukin 6 cytokine family signal transduce)
- itga8 (integrin subunit alpha 8)
- jdp2b (Jun dimerization protein 2b)
- jun (Jun proto-oncogene, AP-1 transcription factor subunit)
- klf6a (KLF transcription factor 6a)
- ldb3a (LIM domain binding 3a)
- lepr (leptin receptor)
- mdka (midkine a)
- myo1b (myosin IB)
- myo1cb (myosin Ic, paralog b)
- nkx6-2 (NK6 homeobox 2)
- nog2 (noggin 2)
- ntn1a (netrin 1a)
- olig2 (oligodendrocyte lineage transcription factor 2)
- pard6gb (par-6 family cell polarity regulator gamma b)
- pdgfrb (platelet-derived growth factor receptor, beta polypeptide)
- pgrmc1 (progesterone receptor membrane component 1)
- plod1a (procollagen-lysine, 2-oxoglutarate 5-dioxygenase 1a)
- ptgs2a (prostaglandin-endoperoxide synthase 2a)
- ptmab (prothymosin alpha b)
- qki2 (QKI, KH domain containing, RNA binding 2)
- rgs4 (regulator of G protein signaling 4)
- rpl36 (ribosomal protein L36)
- rtn4a (reticulon 4a)
- s1pr1 (sphingosine-1-phosphate receptor 1)
- sdc4 (syndecan 4)
- slc34a2a (solute carrier family 34 member 2a)
- slc4a4a (solute carrier family 4 member 4a)
- smad1 (SMAD family member 1)
- socs3a (suppressor of cytokine signaling 3a)
- sox5 (SRY-box transcription factor 5)
- sox7 (SRY-box transcription factor 7)
- sox9a (SRY-box transcription factor 9a)
- srgap2 (SLIT-ROBO Rho GTPase activating protein 2)
- tcf21 (transcription factor 21)
- tm4sf4 (transmembrane 4 L six family member 4)
- trpv4 (transient receptor potential cation channel, subfamily V, member 4)
- uqcrb (ubiquinol-cytochrome c reductase binding protein)
- ush1c (Usher syndrome 1C)
- vegfaa (vascular endothelial growth factor Aa)
- wt1a (WT1 transcription factor a)
- yap1 (Yes1 associated transcriptional regulator)
- zeb1b (zinc finger E-box binding homeobox 1b)

Set: positive regulation of developmental process (GO:0051094)
